Phenotype: abnormal neuron morphology
Species: Rattus norvegicus
Database: Rat Genome Database, Mammalian Phenotype annotations
Description: any structural anomaly of the cells of the nervous system that receive, conduct, and transmit impulses
Identifier: MP:0002882
Parent terms: is a abnormal nervous system morphology
Child terms with annotated genes: abnormal Purkinje cell morphology (1); abnormal motor neuron morphology (2); abnormal sensory neuron morphology (5); neuron degeneration (2); abnormal dopaminergic neuron morphology (2); neuron hypertrophy (1); abnormal neurite morphology (7); abnormal neuron number (2); abnormal synapse morphology (3); abnormal neuron differentiation (2); abnormal hippocampus neuron morphology (1); ectopic neuron (1); abnormal neuron polarity (1)

Genes whose perturbation gives this phenotype (2):
- Depdc5 (DEP domain containing 5, GATOR1 subcomplex subunit): PMID:26873552
- Fmr1 (fragile X messenger ribonucleoprotein 1): PMID:26166728

Further genes annotated to more specific terms (20):
- Atm (ATM serine/threonine kinase)
- Bace1 (beta-secretase 1)
- Cacna1f (calcium voltage-gated channel subunit alpha1 F)
- Cplx1 (complexin 1)
- Crb1 (crumbs cell polarity complex component 1)
- Ctnnd2 (catenin delta 2)
- Cyfip1 (cytoplasmic FMR1 interacting protein 1)
- Elovl4 (ELOVL fatty acid elongase 4)
- Eml1 (EMAP like 1)
- Gla (galactosidase, alpha)
- Ilk (integrin-linked kinase)
- Myo15a (myosin XVA)
- Park7 (Parkinsonism associated deglycase)
- Pclo (piccolo (presynaptic cytomatrix protein))
- Pde6b (phosphodiesterase 6B)
- Pink1 (PTEN induced kinase 1)
- Shank2 (SH3 and multiple ankyrin repeat domains 2)
- Slc9a6 (solute carrier family 9 member A6)
- Tmem67 (transmembrane protein 67)
- Twf1 (twinfilin actin-binding protein 1)
